Term: pseudoachondroplasia
Species: Homo sapiens
Database: DISEASES (Jensen lab), knowledge channel; confidence from 1 to 5
Description: An osteochondrodysplasia that has material basis in mutations in the COMP gene which results in short limb dwarfism.
Identifier: DOID:0080047
Synonyms: PSACH; pseudoachondroplastic dysplasia; pseudoachondroplastic spondyloepiphyseal dysplasia; pseudoachondroplastic spondyloepiphyseal dysplasia syndrome
Parent terms: is a autosomal dominant disease; is a osteochondrodysplasia; is a achondroplasia

Genes annotated directly (1):
- COMP (cartilage oligomeric matrix protein): confidence 5, MedlinePlus
